Organism: Homo sapiens
Source: Harmonizome dataset Pathway Commons Protein-Protein Interactions
Set type: interacting protein
Association: protein-protein associations from low-throughput or high-throughput protein-protein interaction data
Measurement: association by data aggregation

Genes (696):
ABI1, ABR, ACAP2, ACOT11, ACSF2, ACTN4, ADAM10, ADRM1, AGK, AHNAK, AIDA, AKT1S1, ANAPC7, ANKFY1, ANKRD11, ANXA1, ANXA11, ANXA2, ANXA3, ANXA4, ANXA5, ANXA6, ANXA7, ANXA9, AP1G1,
AP1M2, AP1S1, AP2A1, AP2A2, AP2B1, AP2M1, AP3B1, AP3D1, AP3M1, AP3S1, APP, APPL2, ARAF, ARAP1, ARAP3, ARCN1, ARF1, ARF4, ARF6, ARFGEF1, ARFGEF2, ARFRP1, ARHGAP1, ARHGAP17, ARHGAP18,
ARHGAP35, ARHGAP8, ARHGEF1, ARHGEF10L, ARHGEF2, ARHGEF26, ARL1, ARL15, ARL2, ARL5A, ARL6IP1, ARL8A, ARL8B, ASAH1, ASPSCR1, ATG3, ATG5, ATG7, ATM, ATP6V0C, ATP6V0D1, ATP6V1A, ATP6V1B2, ATP6V1C1, ATP6V1C2,
ATP6V1D, ATP6V1E1, ATP6V1G1, ATP6V1H, ATR, BAIAP2, BAZ1A, BAZ1B, BCAP29, BCAP31, BCCIP, BET1, BIN1, BLOC1S1, BLOC1S2, BLOC1S4, BLOC1S5, BLOC1S6, BNIP1, BNIP3L, CAB39, CACYBP, CADPS2, CALM1, CALR,
CANX, CASK, CCDC50, CCND1, CDC23, CDC42, CDC42BPB, CDC42BPG, CDC42SE2, CDC5L, CDIPT, CDK1, CDK11A, CDK4, CDK5, CENPV, CFL1, CHD3, CHD4, CHEK1, CHMP1A, CHMP1B, CHMP2A, CHMP5, CHMP6,
CHP1, CIB1, CISD2, CKAP5, CLASP2, CLCN7, CLN5, CLPB, CLTA, CLTC, CNN2, CNPY3, COG3, COG4, COG5, COMMD3, COPB1, COPB2, COPE, COPG1, COPZ1, CPLX1, CPNE1, CPNE3, CSNK1A1,
CSNK1D, CSNK2A2, CTNNB1, CTNND1, CTSA, CUX1, DCTN2, DCTN3, DGKK, DGKQ, DIAPH1, DIDO1, DNM1L, DNM2, DNMBP, DOCK1, DOCK5, DOCK6, DOP1B, DST, DTNBP1, DYNC1H1, DYNC1I2, DYNC1LI1, DYNC1LI2,
DYNLL1, DYNLRB1, ECSIT, EGF, EGFR, EHD1, EHD4, EIF2B1, EIF2B2, EIF2B3, EIF2B4, EIF2B5, EIF2D, ELAVL1, ELMO3, EPB41L2, EPB41L5, EPHA2, EPHB2, EPS8, EPS8L2, EPS8L3, ERBB3, ERBIN, ERGIC1,
ERGIC2, ERGIC3, ERLIN1, ERLIN2, EXOC1, EXOC2, EXOC3, EXOC4, EXOC5, EXOC6, EXOC7, EXOC8, EXPH5, FERMT1, FGD3, FGD4, FGF7, FIG4, FLII, FLNB, FLOT1, FNBP1L, FRMPD3, GAA, GADD45GIP1,
GALC, GAPVD1, GBA1, GBF1, GDI2, GIGYF2, GLYR1, GM2A, GNA11, GNAI1, GNAI2, GNAI3, GNAQ, GNAS, GNB1, GOLGA7, GOLIM4, GOLPH3, GOLPH3L, GOLT1B, GOPC, GOSR1, GOSR2, GPRC5A, GRB2,
GRIPAP1, GRTP1, GSK3B, GTPBP1, HAUS1, HAUS3, HAX1, HCFC1, HGS, HIP1, HIP1R, HLA-B, HLA-C, HNF4A, HOOK1, HOOK2, HSPA1B, HTT, ILK, ILKAP, IPCEF1, IQGAP1, IQGAP2, IQGAP3, IRF9,
IST1, ITPK1, JAK1, KHDRBS1, KIF11, KIF1A, KIF20B, KIF2A, KIF4A, KIF5B, KIFC1, KLC1, KLC2, KLC4, KNTC1, LAMP1, LAMP2, LAMTOR3, LANCL1, LEMD3, LGMN, LGR5, LIN7C, LMO7, LRBA,
LRCH4, LRP10, LSG1, LYN, MAD2L1, MAP1S, MAP2K2, MAP2K3, MAP2K4, MAPK1, MAPK13, MAPK14, MAPK3, MAPK7, MAPK8, MAPK8IP3, MAPKAPK2, MAPKAPK3, MAPRE1, MARK2, MCC, MCM2, MOB1B, MON2, MOSPD2,
MTOR, MVB12A, MVP, MYH9, MYO6, MYO7B, MYOF, NAAA, NAGLU, NAPA, NAPG, NCAPG, NCSTN, NEDD1, NEK6, NEK9, NEU1, NEUROD1, NF1, NF2, NIBAN2, NKIRAS2, NRAS, NRBP1, NSF,
NSMCE3, NUDC, NUP50, OSBP, OSBPL10, OSBPL11, OSBPL3, OSBPL8, OXSR1, PACSIN2, PCTP, PCYOX1, PDCD4, PDCD6, PDCD6IP, PDGFA, PDS5A, PDS5B, PDZD8, PGAM5, PHB1, PHB2, PHLDA2, PHLDA3, PICK1,
PIK3C2B, PIK3R1, PIK3R4, PIN1, PITPNA, PITPNB, PITPNM1, PKN2, PLA2G4A, PLA2G4B, PLEC, PLEK2, PLEKHA1, PLEKHA2, PLEKHA5, PLEKHA7, PLEKHF2, PLEKHG3, PLEKHH1, PLIN3, PLS1, PMF1, PPM1A, PPM1B, PPP1CA,
PPP1CB, PPP1R7, PPP1R9B, PPP2CA, PPP2R1B, PPP2R2A, PPP4R3A, PPP5C, PPT1, PRAF2, PRKAA1, PRKAB1, PRKAG1, PRKAR2A, PRKCD, PRKDC, PSAP, PSEN1, PTK2, PTK2B, PTP4A1, PTPN1, PTPN6, PTPN9, RAB10,
RAB11B, RAB13, RAB14, RAB17, RAB18, RAB19, RAB1A, RAB1B, RAB20, RAB21, RAB23, RAB25, RAB2A, RAB33B, RAB35, RAB3GAP1, RAB3GAP2, RAB43, RAB5A, RAB5B, RAB5C, RAB6A, RAB7A, RAB8A, RAB9A,
RABAC1, RABEP1, RABL2A, RABL3, RABL6, RAC1, RACGAP1, RACK1, RALA, RALB, RAN, RANBP1, RANBP17, RANGAP1, RAP1A, RAP1GDS1, RAP2B, RAPGEF4, RASL11A, RB1, RBX1, REPS1, RHEB, RHOA, RHOF,
RHOG, RHOT1, RHOT2, RIC8A, RIF1, RIMS1, RIN1, RINT1, RMND1, ROCK1, RPS6KA1, RPS6KA3, RPS6KA4, RPS6KA5, RRAS, RRAS2, RSF1, RSU1, RTN3, RUFY1, SACM1L, SAR1A, SCAMP1, SCAMP2, SCAMP3,
SCAMP4, SCARB2, SCFD1, SCFD2, SCP2, SCYL1, SDF4, SEC22B, SEC23A, SEC31A, SEC61A1, SEC61B, SEC61G, SEL1L, SELENBP1, SEPTIN10, SEPTIN11, SEPTIN14, SEPTIN2, SEPTIN7, SEPTIN8, SEPTIN9, SFT2D2, SFT2D3, SGK3,
SH2D3A, SH3BP1, SH3GL2, SH3GLB1, SH3GLB2, SHB, SHD, SIGMAR1, SKP1, SLC25A33, SLC30A9, SMAD2, SMAD4, SMC1A, SMC2, SMC3, SMC4, SNAP23, SNAP29, SNAPIN, SNF8, SNPH, SNTB2, SNX1, SNX12,
SNX13, SNX14, SNX15, SNX17, SNX2, SNX27, SNX3, SNX4, SNX5, SNX6, SNX7, SNX8, SNX9, SPC25, SPECC1L, SPTBN1, STAG1, STAM, STAMBPL1, STARD10, STARD5, STARD7, STAT1, STAT3, STAT5A,
STAT5B, STAT6, STEAP3, STK38, STK39, STOML2, STX12, STX16, STX17, STX18, STX3, STX4, STX5, STX7, STXBP2, STXBP3, SWAP70, SYK, SYNE2, SYNJ2BP, TAGLN2, TAOK1, TAOK3, TAP1, TAP2,
TBC1D1, TBC1D10B, TBC1D15, TBC1D17, TBC1D4, TBC1D9B, TEC, TELO2, TFRC, TGFBRAP1, TJP1, TJP2, TLN1, TLN2, TM9SF1, TMED1, TMED10, TNFAIP8, TNK1, TOM1, TP53BP2, TPX2, TRAPPC3, TRAPPC4, TRAPPC5,
TRIM24, TRIM28, TRRAP, TSC1, TSG101, TTC19, TTI1, TUBGCP2, TXLNA, TXLNG, UBC, UCHL3, UHRF1, ULK3, UNC93B1, URGCP, USE1, USH1C, USO1, USP8, USP9X, VAC14, VAMP3, VAMP7, VAMP8,
VAPA, VAPB, VASP, VAV2, VIPAS39, VPS11, VPS16, VPS18, VPS25, VPS26A, VPS28, VPS29, VPS33A, VPS33B, VPS35, VPS36, VPS37B, VPS39, VPS45, VPS4A, VPS4B, VPS51, VPS52, VRK1, VTA1,
VTI1A, WASF2, WASH2P, WASHC2A, WASHC4, WASHC5, WASL, WDFY1, WDFY3, WLS, XPO4, XPO7, XPOT, YIF1A, YKT6, ZAP70, ZFPL1, ZFYVE1, ZW10, ZWILCH, ZWINT

Gene list: DUSP3
dual specificity phosphatase 3. The protein encoded by this gene is a member of the dual specificity protein phosphatase subfamily. These phosphatases inactivate their target kinases by dephosphorylating both the phosphoserine/threonine and phosphotyrosine residues. They negatively regulate members of the mitogen-activated protein (MAP) kinase superfamily (MAPK/ERK, SAPK/JNK, p38), which are associated with cellular proliferation and differentiation. Different members of the family of dual specificity phosphatases show distinct substrate specificities for various MAP kinases, different tissue distribution and subcellular localization, and different modes of inducibility of their expression by extracellular stimuli. This gene maps in a region that contains the BRCA1 locus which confers susceptibility to breast and ovarian cancer. Although DUSP3 is expressed in both breast and ovarian tissues, mutation screening in breast cancer pedigrees and in sporadic tumors was negative, leading to the conclusion that this gene is not BRCA1. [provided by RefSeq, Jul 2008] (NCBI Entrez Gene Database, 1845)
Link: http://www.ncbi.nlm.nih.gov/gene/1845
